Organism: Homo sapiens
Source: Enrichr library GO Cellular Component 2026
Set type: genes annotated to a Gene Ontology cellular component
Resource: http://www.geneontology.org/

Genes (244):
ABCA3, ABCA5, ABHD6, ANKRD13A, ANKRD13B, ANKRD13D, ANKRD27, ANXA2, ANXA6, ANXA8, AP5B1, AP5M1, AP5S1, AP5Z1, ARAP1, ATG9A, ATP10B, ATP13A2, ATP13A3, ATP13A4, ATP13A5, ATP7A, ATP7B, ATP9A, AXIN1,
B2M, BACE1, BAIAP3, BLTP3A, BST2, CCZ1, CCZ1B, CD63, CD68, CD74, CD79A, CDC50A, CHID1, CHMP1A, CHMP1B, CHMP2A, CHMP2B, CHMP3, CHMP4A, CHMP4B, CHMP4C, CHMP5, CHMP6, CHMP7, CLCN3,
CLCN6, CLCN7, CLEC16A, CLN3, CLTCL1, CRHBP, CST7, CTNS, CTSL, CTSS, CXCR4, CYB561A3, DENND10, DYSF, ECPAS, ELAPOR1, ENTREP1, EXOC8, F2R, FIG4, FYCO1, GOSR2, GPR65, GRIN2B, GRN,
HDAC6, HLA-DMA, HLA-DMB, HLA-DOA, HLA-DOB, HLA-DPA1, HLA-DPB1, HLA-DQA1, HLA-DQA2, HLA-DQB1, HLA-DQB2, HLA-DRA, HLA-DRB1, HLA-DRB3, HLA-DRB4, HLA-DRB5, HTT, IFITM2, IGF2R, IL12A, IL12B, KCNK6, KCNQ1, KIDINS220, LAMP1,
LAMP2, LAMP3, LAMP5, LAMTOR1, LAMTOR2, LAMTOR3, LAMTOR4, LAMTOR5, LAPTM4A, LAPTM4B, LDLR, LGMN, LRAT, M6PR, MAGI2, MAP2K1, MAP2K2, MAPK1, MAPK3, MAPKAP1, MARCHF1, MARCHF8, MBL2, MCOLN1, MFSD12,
MICALL1, MON1A, MON1B, MR1, MREG, MTM1, MTMR4, MVB12B, MYO5A, MYOF, NBR1, NEGR1, NPC1, NPC2, NSG1, NSG2, NTRK1, OSBPL1A, PARM1, PCSK9, PIK3C3, PIK3R4, PIKFYVE, PIP4P1, PIP4P2,
PLD3, PSAP, PSEN2, RAB11A, RAB14, RAB27A, RAB27B, RAB7A, RAB7B, RAB9A, RAB9B, RAP1A, RAPGEF2, RILP, RMC1, RNF128, RNF13, RNF133, RNF148, RNF149, RUBCN, SCARB2, SDF4, SFTPA1, SFTPA2,
SFTPB, SFTPD, SIGLEC1, SLC11A1, SLC11A2, SLC29A3, SLC30A2, SLC30A3, SLC30A4, SLC31A2, SLC38A9, SLC39A14, SLC9A6, SLC9A9, SNF8, SNX14, SNX16, SNX32, SORL1, SPAAR, SPG11, SPPL2A, SRC, STARD3, STARD3NL,
STEAP3, STK11, STX11, STX7, STX8, TF, TICAM2, TMEM163, TMEM192, TMEM230, TMEM25, TMEM59, TMEM9, TPT1, TSG101, TTPA, UBXN6, UVRAG, VAC14, VAMP5, VAMP7, VAMP8, VIPAS39, VOPP1, VPS11,
VPS13C, VPS16, VPS18, VPS26B, VPS33A, VPS33B, VPS35, VPS36, VPS39, VPS41, VPS4A, VPS8, VTA1, VTI1A, VTI1B, WDR81, WDR91, ZFYVE26, ZP2

Gene list: Late Endosome (GO:0005770)
